Organism: Gallus gallus
Source: Gene Ontology annotations
Aspect: cellular component
Evidence codes: IBA biological aspect of ancestor; IEA electronic annotation; ISS sequence or structural similarity

Genes annotated directly (4):
- CHP1 (calcineurin like EF-hand protein 1): located in, ISS; IEA
- TRAPPC12 (trafficking protein particle complex 12): colocalizes with, IEA | located in, IEA
- ATP2A1 (ATPase, Ca++ transporting, cardiac muscle, fast twitch 1): located in, ISS
- TRAPPC2 (trafficking protein particle complex 2): located in, ISS; IEA

Genes annotated directly: located in, IEA (25):
FN1, P4HB, ANPEP, YIPF7, SEC22B, ERGIC2, IST1, PDIA6, CLN8, GBF1, LMAN1L, ERGIC1, A0A8V0YHH6, CA4, RAB37, PROM1, MPPE1, HSPA5, PTPN2, TMED5, ERGIC3, SMO, MAN1A1, TRIP11, STX17

Genes annotated directly: is active in, IBA (8):
- LMAN2L (lectin, mannose binding 2 like)
- GOLGB1 (golgin B1)
- TMED6 (transmembrane p24 trafficking protein 6)
- TMED11 (transmembrane emp24 protein transport domain containing 11)
- TMED7 (transmembrane p24 trafficking protein 7)
- MGAT4A (alpha-1,3-mannosyl-glycoprotein 4-beta-N-acetylglucosaminyltransferase A)
- MGAT4B (alpha-1,3-mannosyl-glycoprotein 4-beta-N-acetylglucosaminyltransferase B)
- COPG2 (coatomer protein complex subunit gamma 2)

Genes annotated directly: is active in, IBA | located in, IEA (9):
ERP44, LMAN2, LRPAP1, SLC35C2, SURF4, TMED10, TMED2, TMED3, YIF1B

Further genes annotated to more specific terms (10):
LAMP5, PLPP3, RAB2A, RAB43, TM6SF2, TMEM173, TMEM199, TRAPPC5, VMA21, WHAMM

GO term: endoplasmic reticulum-Golgi intermediate compartment
A complex system of membrane-bounded compartments located between endoplasmic reticulum (ER) and the Golgi complex, with a distinctive membrane protein composition; involved in ER-to-Golgi and Golgi-to-ER transport.
Identifier: GO:0005793
Synonyms: EGTC; endoplasmic reticulum-Golgi transport container; ER-Golgi intermediate compartment; ER-Golgi transport container; ERGIC; pre-Golgi intermediate compartment
Parent terms: is a intracellular membrane-bounded organelle; part of cytoplasm
Child terms with annotated genes: endoplasmic reticulum-Golgi intermediate compartment membrane (20); TRAPPI protein complex (1)
